# mir-350

Organism: Rattus norvegicus
Source: miEAA, miRBase Family precursor

microRNAs (2):
- rno-mir-350-2
- rno-mir-350-1
